regulation of cellular amide metabolic process (GO:0034248)
Drosophila melanogaster, FlyEnrichr library GO Biological Process 2018

Set type: genes annotated to a Gene Ontology biological process

Genes (29):
ac, bcd, bol, brat, CG10947, CG4325, Cyfip, eIF2A, eIF4G1, EndoU, Fmr1, glo, Gprk2, MED25, msi, mtTFB1, mus301, okr, peng, pnr, Ptip, smog, SMSr, spn-B, Spt6,
sud1, ush, vas, wisp
